Set: abnormality of molar morphology
Species: Homo sapiens
Database: Harmonizome dataset HPO Gene-Disease Associations
Description: An abnormality of morphology of molar tooth. (Human Phenotype Ontology, HP_0011070)
Link: http://compbio.charite.de/hpoweb/showterm?id=HP:0011070
Set type: phenotype
Association: gene-phenotype associations by mapping disease genes to disease phenotypes
Measurement: association by data aggregation

Genes (20):
ADAMTS2, DLX3, EDA, FGF10, FGF23, FGF3, FGFR2, FGFR3, FLII, GALNT3, GJA1, IFT122, IFT43, KL, OCRL, RAI1, SMOC2, TP63, WDR19, WDR35
